Bordetella bronchiseptica: curated Gene Ontology annotations
Source: UniProt-GOA
Evidence codes: EXP inferred from experiment; IDA direct assay; IMP mutant phenotype; IPI physical interaction

O antigen biosynthetic process (biological process, GO:0009243)
- BbLPS1.17c (Transglutaminase-like domain-containing protein): involved in, IMP PMID:19015265

symbiont-mediated perturbation of host phagocytosis (biological process, GO:0052067)
- bteA (Type III secretion system effector): involved in, EXP PMID:26828590

external side of cell outer membrane (cellular component, GO:0031240)
- bipA (Putative outer membrane ligand binding protein BipA): part of, IDA PMID:11123689

periplasmic space (cellular component, GO:0042597)
- BbLPS1.17c: located in, IDA PMID:19015265

amidase activity (molecular function, GO:0004040)
- BbLPS1.17c: enables, IDA PMID:19015265

identical protein binding (molecular function, GO:0042802)
- bsp22 (Secreted protein 22): enables, IPI with UniProtKB:Q9REZ7 PMID:19040642

protein binding (molecular function, GO:0005515)
- bsp22: enables, IPI with UniProtKB:Q9REZ6 PMID:19040642
- bopD (Outer protein D): enables, IPI with UniProtKB:Q9REZ7 PMID:19040642
